Organism: Rattus norvegicus
Source: Rat Genome Database disease ontology annotations
Evidence codes: ISO sequence orthology

Genes annotated directly (1):
- Kalrn (kalirin, RhoGEF kinase): susceptibility, ISO PMID:30232674

Disease: cerebral atherosclerosis
An atherosclerosis of the cerebral vasculature.
Identifier: DOID:12720
Synonyms: cerebral atheroscleroses
Parent terms: is a atherosclerosis
